microRNA set: NONMMUG020586
Species: Mus musculus
Database: miEAA, NPInter mature

microRNAs (88):
mmu-miR-106a-5p mmu-miR-106b-5p mmu-miR-10a-5p mmu-miR-10b-5p mmu-miR-1192 mmu-miR-1193-3p mmu-miR-1224-5p mmu-miR-1298-5p mmu-miR-130b-3p mmu-miR-137-3p mmu-miR-142a-3p mmu-miR-143-3p mmu-miR-146a-5p mmu-miR-146b-5p mmu-miR-149-5p mmu-miR-15a-5p mmu-miR-15b-5p mmu-miR-16-5p mmu-miR-17-5p mmu-miR-182-5p mmu-miR-184-3p mmu-miR-1907 mmu-miR-191-5p mmu-miR-192-5p mmu-miR-193a-3p
mmu-miR-195a-5p mmu-miR-199a-5p mmu-miR-199b-5p mmu-miR-200c-3p mmu-miR-20a-5p mmu-miR-20b-5p mmu-miR-215-5p mmu-miR-216a-5p mmu-miR-216b-5p mmu-miR-301a-3p mmu-miR-301b-3p mmu-miR-3064-5p mmu-miR-3085-3p mmu-miR-320-3p mmu-miR-322-5p mmu-miR-329-3p mmu-miR-335-5p mmu-miR-342-3p mmu-miR-346-5p mmu-miR-351-5p mmu-miR-362-5p mmu-miR-370-3p mmu-miR-378a-3p mmu-miR-381-3p mmu-miR-409-3p
mmu-miR-423-3p mmu-miR-429-3p mmu-miR-488-3p mmu-miR-490-3p mmu-miR-493-3p mmu-miR-495-3p mmu-miR-497a-5p mmu-miR-500-3p mmu-miR-503-5p mmu-miR-5127 mmu-miR-532-5p mmu-miR-539-3p mmu-miR-590-5p mmu-miR-615-3p mmu-miR-6339 mmu-miR-6341 mmu-miR-6342 mmu-miR-6353 mmu-miR-6367 mmu-miR-6370 mmu-miR-6382 mmu-miR-6383 mmu-miR-6386 mmu-miR-6389 mmu-miR-6394
mmu-miR-6419 mmu-miR-665-3p mmu-miR-668-3p mmu-miR-6901-5p mmu-miR-6921-5p mmu-miR-7061-3p mmu-miR-708-5p mmu-miR-721 mmu-miR-7220-3p mmu-miR-760-3p mmu-miR-876-5p mmu-miR-93-5p mmu-miR-96-5p
